Gene set: CCL2
Species: Homo sapiens
Database: Harmonizome dataset Pathway Commons Protein-Protein Interactions
Description: chemokine (C-C motif) ligand 2. This gene is one of several cytokine genes clustered on the q-arm of chromosome 17. Chemokines are a superfamily of secreted proteins involved in immunoregulatory and inflammatory processes. The superfamily is divided into four subfamilies based on the arrangement of N-terminal cysteine residues of the mature peptide. This chemokine is a member of the CC subfamily which is characterized by two adjacent cysteine residues. This cytokine displays chemotactic activity for monocytes and basophils but not for neutrophils or eosinophils. It has been implicated in the pathogenesis of diseases characterized by monocytic infiltrates, like psoriasis, rheumatoid arthritis and atherosclerosis. It binds to chemokine receptors CCR2 and CCR4. [provided by RefSeq, Jul 2013] (NCBI Entrez Gene Database, 6347)
Link: http://www.ncbi.nlm.nih.gov/gene/6347
Set type: interacting protein
Association: protein-protein associations from low-throughput or high-throughput protein-protein interaction data
Measurement: association by data aggregation

Genes (19):
CCR1, CCR10, CCR2, CCR3, CCR5, CDC45, CDC6, GRK6, MCM2, MCM3, MCM7, MMP1, MMP3, MMP8, ORC2, ORC4, PCNA, RELA, VCAN
